Organism: Mus musculus
Source: Gene Ontology annotations
Aspect: biological process
Evidence codes: IEA electronic annotation; ISO sequence orthology

Genes annotated directly (1):
- Ptger2 (prostaglandin E receptor 2 (subtype EP2)): involved in, ISO; IEA

GO term: negative regulation of compound eye retinal cell apoptotic process
Any process that stops, prevents or reduces the frequency, rate or extent of compound eye retinal cell apoptotic process.
Identifier: GO:1901693
Synonyms: down regulation of compound eye retinal cell apoptotic process; down-regulation of compound eye retinal cell apoptotic process; downregulation of compound eye retinal cell apoptotic process
Parent terms: is a negative regulation of apoptotic process; is a regulation of compound eye retinal cell apoptotic process
Regulates: negatively regulates compound eye retinal cell apoptotic process
